Disease: developmental and epileptic encephalopathy 19
Species: Mus musculus
Database: Alliance of Genome Resources disease annotations
Description: A developmental and epileptic encephalopathy characterized by onset of seizures in the first year of life and mild to moderate impaired intellectual development that has material basis in heterozygous mutation in the GABRA1 gene on chromosome 5q34.
Identifier: DOID:0080431
Synonyms: DEE19; early infantile epileptic encephalopathy 19; EIEE19
Parent terms: is a early infantile epileptic encephalopathy; is a autosomal dominant disease; is a developmental and epileptic encephalopathy
Evidence codes: IEA electronic annotation

Associated genes (1):
- Gabra1 (gamma-aminobutyric acid type A receptor subunit alpha 1): implicated via orthology, IEA based on GABRA1 (Hsa)
